# Golgi lumen

Organism: Homo sapiens
Source: Gene Ontology annotations
Aspect: cellular component
Evidence codes: EXP inferred from experiment; IDA direct assay; IEA electronic annotation; ISS sequence or structural similarity; TAS traceable author statement

The volume enclosed by the membranes of any cisterna or subcompartment of the Golgi apparatus, including the cis- and trans-Golgi networks.

Genes annotated directly (14):
- ERO1A (endoplasmic reticulum oxidoreductase 1 alpha): located in, IDA PMID:29858230; IEA
- FCGBP (Fc gamma binding protein): located in, IEA
- RAB33B (RAB33B, member RAS oncogene family): located in, IDA PMID:18448665; IEA
- GOLIM4 (golgi integral membrane protein 4): located in, TAS PMID:9201717
- TPST2 (tyrosylprotein sulfotransferase 2): is active in, IEA
- DEFB109D (defensin beta 109D (gene/pseudogene)): located in, IEA
- LRPAP1 (LDL receptor related protein associated protein 1): located in, EXP PMID:7774585; IEA
- AGRP (agouti related neuropeptide): located in, IDA PMID:15927146; IEA
- ABCC5 (ATP binding cassette subfamily C member 5): located in, EXP PMID:24836561; IEA
- ZG16 (zymogen granule protein 16): located in, IDA PMID:17307141; IEA
- FURIN (furin, paired basic amino acid cleaving enzyme): is active in, IEA | located in, TAS
- HS3ST1 (heparan sulfate-glucosamine 3-sulfotransferase 1): located in, TAS PMID:9346953; TAS; IEA
- SDF4 (stromal cell derived factor 4): located in, ISS; IEA
- VTN (vitronectin): located in, IEA

Genes annotated directly: located in, TAS (70):
- GPC2 (glypican 2)
- LUM (lumican)
- SDC1 (syndecan 1)
- MUC12 (mucin 12, cell surface associated)
- F2 (coagulation factor II, thrombin)
- NGF (nerve growth factor)
- SOD3 (superoxide dismutase 3)
- MUC3B (mucin 3B, cell surface associated)
- MUC20 (mucin 20, cell surface associated)
- MUCL1 (mucin like 1)
- F8 (coagulation factor VIII)
- CSPG5 (chondroitin sulfate proteoglycan 5)
- MMP16 (matrix metallopeptidase 16)
- PODXL2 (podocalyxin like 2)
- BGLAP (bone gamma-carboxyglutamate protein)
- SDC3 (syndecan 3)
- PRELP (proline and arginine rich end leucine rich repeat protein)
- MUC15 (mucin 15, cell surface associated)
- KERA (keratocan)
- CDH1 (cadherin 1)
- MUC21 (mucin 21, cell surface associated)
- DCN (decorin)
- AGRN (agrin)
- CGA (glycoprotein hormones, alpha polypeptide)
- MUC1 (mucin 1, cell surface associated)
- MUC3A (mucin 3A, cell surface associated)
- MMP14 (matrix metallopeptidase 14)
- PCSK5 (proprotein convertase subtilisin/kexin type 5)
- WNT3A (Wnt family member 3A)
- FMOD (fibromodulin)
- SDC2 (syndecan 2)
- GPC3 (glypican 3)
- MUC7 (mucin 7, secreted)
- GPC6 (glypican 6)
- GPC1 (glypican 1)
- INS (insulin)
- WNT6 (Wnt family member 6)
- OMD (osteomodulin)
- MUC16 (mucin 16, cell surface associated)
- LALBA (lactalbumin alpha)
- MUC17 (mucin 17, cell surface associated)
- WNT7A (Wnt family member 7A)
- GPC5 (glypican 5)
- MUC19 (mucin 19, oligomeric (gene/pseudogene))
- WNT5B (Wnt family member 5B)
- APP (amyloid beta precursor protein)
- PDGFA (platelet derived growth factor subunit A)
- MMP11 (matrix metallopeptidase 11)
- BGN (biglycan)
- PDGFB (platelet derived growth factor subunit B)
- MUC13 (mucin 13, cell surface associated)
- WNT1 (Wnt family member 1)
- WNT7B (Wnt family member 7B)
- PCSK6 (proprotein convertase subtilisin/kexin type 6)
- OGN (osteoglycin)
- GPC4 (glypican 4)
- WNT5A (Wnt family member 5A)
- LHB (luteinizing hormone subunit beta)
- UMOD (uromodulin)
- SDC4 (syndecan 4)
- DAG1 (dystroglycan 1)
- MUC4 (mucin 4, cell surface associated)
- CSPG4 (chondroitin sulfate proteoglycan 4)
- FGF23 (fibroblast growth factor 23)
- BPNT2 (3'(2'), 5'-bisphosphate nucleotidase 2)
- RHBDF2 (rhomboid 5 homolog 2)
- TGFB1 (transforming growth factor beta 1)
- PPIL2 (peptidylprolyl isomerase like 2)
- WNT4 (Wnt family member 4)
- WNT3 (Wnt family member 3)

Genes annotated directly: located in, TAS; IEA (24):
- DEFA5 (defensin alpha 5)
- DEFB103A (defensin beta 103A)
- NCAN (neurocan)
- MUC5B (mucin 5B, oligomeric mucus/gel-forming)
- PROS1 (protein S)
- PROZ (protein Z, vitamin K dependent plasma glycoprotein)
- DEFA1 (defensin alpha 1)
- PROC (protein C, inactivator of coagulation factors Va and VIIIa)
- DEFA4 (defensin alpha 4)
- DEFA6 (defensin alpha 6)
- F9 (coagulation factor IX)
- DEFB4A (defensin beta 4A)
- F10 (coagulation factor X)
- DEFA3 (defensin alpha 3)
- DEFB1 (defensin beta 1)
- F7 (coagulation factor VII)
- GAS6 (growth arrest specific 6)
- MUC6 (mucin 6, oligomeric mucus/gel-forming (gene/pseudogene))
- MUC5AC (mucin 5AC, oligomeric mucus/gel-forming)
- ACAN (aggrecan)
- BCAN (brevican)
- VCAN (versican)
- HSPG2 (heparan sulfate proteoglycan 2)
- MUC2 (mucin 2, oligomeric mucus/gel-forming)

Identifier: GO:0005796
Synonyms: Golgi apparatus lumen
Parent terms: is a intracellular organelle lumen; part of Golgi apparatus
